PMC6894260 F1
Homo sapiens, Enrichr library PFOCR Pathways 2023

Study: PMC6894260
Set type: genes read from a pathway figure of a published paper
Resource: https://pfocr.wikipathways.org/

Genes (9):
LGR5, APC, LRP6, ZNRF3, RNF43, LRP5, LGR4, DKK1, LGR6
